GO term: rhombomere morphogenesis
Species: Rattus norvegicus
Database: Gene Ontology annotations
Description: The process in which the anatomical structure of the rhombomere is generated and organized. Rhombomeres are transverse segments of the developing rhombencephalon. Rhombomeres are lineage restricted, express different genes from one another, and adopt different developmental fates.
Identifier: GO:0021593
Parent terms: is a anatomical structure morphogenesis; part of rhombomere development
Child terms with annotated genes: rhombomere formation (1); rhombomere structural organization (1); rhombomere 3 morphogenesis (2); rhombomere 5 morphogenesis (1)
Aspect: biological process
Evidence codes: IMP mutant phenotype

Genes annotated directly (1):
- Pax6 (paired box 6): involved in, IMP PMID:21501682

Further genes annotated to more specific terms (2):
- Egr2 (early growth response 2)
- Hoxa2 (homeobox A2)
